Gene set: Kabuki syndrome eyelids
Species: Homo sapiens
Database: Enrichr library DisGeNET
Set type: genes associated with a disease
Resource: https://www.disgenet.org

Genes (9):
- ACTB (actin beta)
- ACTG1 (actin gamma 1)
- CDH1 (cadherin 1)
- CTNND1 (catenin delta 1)
- DLX4 (distal-less homeobox 4)
- DVL1 (dishevelled segment polarity protein 1)
- DVL3 (dishevelled segment polarity protein 3)
- FZD2 (frizzled class receptor 2)
- WNT5A (Wnt family member 5A)
